# POU2AF1 (POU class 2 homeobox associating factor 1)

Organism: Homo sapiens
Source: ChEA3 tissue library, lung
Content: genes co-expressed with the factor in samples of this tissue

Co-expressed genes (300):
KCNJ6, BORCS8, HLA-V, SRRM4, MROH7, FBXL2, HOXB13, PCSK5, RP11-536C10.3, GABRA2, CSMD1, CCDC13, MC2R, MYLK3, KCNJ5, OR11A1, ZC3H11D, CFAP69, PNPLA4, GNRHR2, SLC12A5, LINC02898, ZNF585B, STK33, CAPS2,
DCAF8L2, TTC34, TUBB8, FLRT2, USP17L2, TOGARAM2, EPPIN, FBXO15, RPSAP25, C4BPB, KCNB1, ATXN3, ADGRF2P, INTU, RPH3A, CCDC125, NAV3, RP11-402K9.1, EEF1A1P27, CLN5, CCDC30, CCDC122, SCDP1, KIAA1328, TMCO5B,
MIPOL1, MTRFR, ADH4, ZNF493, BTBD19, ACOT11, ERVW-1, ZNF471, RP11-47I22.4, TTC7B, FAM228B, AL023806.1, GADL1, ACSM2A, PCDHA4, SPTLC3, GABRA3, ABCC9, CYP46A1, AP002962.1, UNC80, EFCAB6, HTN1, PDP2, CCDC169,
CYB5R4, APOL4, ODF2L, TCTN1, TEX9, CECR7, OR10H5, TMEM212, TRIM34, ADAMTSL3, REXO1L1P, RP3-406A7.1, ZSCAN30, ASB3, PGM5P2, RP11-543E8.2, ZNF519, MCF2L2, RP11-824M15.3, HTRA4, FAM47E, MAB21L3, AC008072.1, ZNF670-ZNF695, NOPCHAP1,
PARP15, WTIP, CYB5R5, POTEC, RPS6KA5, EPB41L4A, KIAA2012, RP11-204K16.1, ANKRD36BP2, SCD5, COL28A1, FGF13, FAM241A, CT476828.20, MYORG, TNR, KPNA5, LDHAL6CP, TBC1D32, SPATA6L, LPAL2, GRM1, ANKLE1, EYS, GLIPR1L2,
L2HGDH, DYNAP, EFCAB3, SHC4, FRK, DPY19L2P2, SPINK9, ALPK1, BBS5, FAM120C, RP1-76C18.1, IGFL4, AL136097.1, ZNF445, AC073333.1, RGMA, NEGR1, TMEM182, SULT1B1, EFHC1, ADAM32, CDV3P1, DDHD1, C4orf36, INO80C,
CRYBB2P1, AC009299.4, RP11-308D16.2, ABCA9, RDH16, FSIP2, RPAP2, NXNL2, LIPJ, NUPR1, RP11-153M7.3, RASEF, ATP10B, ASTN2, SRD5A1, TUBB4BP7, TBC1D8B, MGAT4C, CDH8, FAM221A, GSG1, ATP9B, RP11-10O17.1, UTS2B, GSTM2,
LRRK1, LA16C-3G11.7, RP5-1000K24.2, LRRTM4, RP11-347C18.1, B4GALNT2, STK3, CFAP54, ZNF562, ZNF37BP, RP11-526A4.1, REDIC1, RP11-814E24.1, CHP2, TCAF2, PCDH15, CT476828.21, CT476828.5, OPHN1, LCLAT1, CYSLTR1, ASPA, HELB, C2CD3, RP11-74M13.4,
HTN3, HERC2P8, ORC4, SLC22A25, HERC2P5, BLOC1S6, RP11-749H20.3, KLHL33, RP11-307A17.2, TMEM45A, MT1P3, OR4A14P, PGBD2, PPIP5K2, PATE4, WDPCP, ALG11, SCART1, TPH2, RP11-109P14.8, NEDD4, DMD, DCDC1, RPSAP31, RP11-9J18.1,
RPL29P24, ANKRD20A3P, SERTAD4BP, TEX35, CFAP92, GYG2P1, CYP3A5, RPS8P3, FRG1, ROCK1P1, XKR4, HHLA1, SLC14A2, PEAK1, SPP2, GTF2IP13, C15orf40, SPEF2, UGT8, TECRL, SLCO1A2, FTO, ACTBL2, NAPG, XKR9,
ATP5F1AP10, RPL10L, METTL21A, SHISA9, NIBAN3, MED9, RP11-451J24.1, CACNB4, RP11-334L9.1, ABCG4, TBC1D29P, PACRGL, AKR1B15, KSR2, NFX1, FOXD4L5, ANKRD20A8P, RP11-192H23.4, ZKSCAN3, KIR3DX1, SLC35E3, GOLGA8F, USP17L11, RP11-39C10.1, RPS15AP25,
DMRTC1, CCDC144A, ZNF793, USP33, NRXN1, STARD8, SLC38A9, CES3, RPS4XP6, KCNK6, RP11-343B5.1, DUX4L19, POTEKP, RPS4XP21, EIF4A1P6, RP11-484L7.2, PDE12, KATNAL2, NME7, ACTR3P3, SDC4P, KIF6, SKINT1L, HLA-L, OPRM1
